Organism: Homo sapiens
Source: DSigDB
Evidence: approved drug, PubChem bioassay activity

Targets (8):
- TDP1 (tyrosyl-DNA phosphodiesterase 1): Potency 4.7318 uM; Potency 5.9569 uM
- AR (androgen receptor): Ratio Potency (uM) 19.7391 uM; Potency 21.3138 uM; Ratio Potency (uM) 22.1476 uM; Ratio Potency (uM) 23.0141 uM
- CYP19A1 (cytochrome P450 family 19 subfamily A member 1): Potency 0.8413 uM; Potency 1.3333 uM; Potency 1.8834 uM
- NR1H4 (nuclear receptor subfamily 1 group H member 4)
- AHR (aryl hydrocarbon receptor): AhR Potency (uM) 8.7418 uM; Potency 9.4392 uM
- PPARG (peroxisome proliferator activated receptor gamma)
- NFE2L2 (NFE2 like bZIP transcription factor 2): Ratio Potency (uM) 10.5901 uM
- ESR1 (estrogen receptor 1): ER Potency (uM) 21.1317 uM; ER Potency (uM) 23.7101 uM; Potency 23.7101 uM; Potency 26.6032 uM

Compound: Luliconazole
